Organism: Macaca mulatta
Source: Gene Ontology annotations
Aspect: biological process
Evidence codes: IBA biological aspect of ancestor; IEA electronic annotation

Genes annotated directly (2):
- CISD2 (CDGSH iron sulfur domain 2): involved in, IBA; IEA
- PINK1 (PTEN induced kinase 1): involved in, IBA; IEA

Genes annotated directly: involved in, IEA (6):
F7HI62, FBXL4, FBXO7, MAP1LC3A, MAP1LC3B, PRKN

Genes annotated directly: involved in, IBA (11):
ATG12, WDR45B, FUNDC2, RB1CC1, ATG3, WIPI2, ATG2B, FUNDC1, WIPI1, A0A1D5QXT5, ATG2A

Further genes annotated to more specific terms (47):
- ARFIP2 (ADP ribosylation factor interacting protein 2)
- ULK3 (unc-51 like kinase 3)
- ULK2
- RIMOC1 (RAB7A interacting MON1-CCZ1 complex subunit 1)
- ATG10
- UBXN6 (UBX domain protein 6)
- SQSTM1 (sequestosome 1)
- MFN2 (mitofusin 2)
- ATG9B
- PHB2 (prohibitin 2)
- SPATA18 (spermatogenesis associated 18)
- CLEC16A (C-type lectin domain containing 16A)
- EIF2S1 (eukaryotic translation initiation factor 2 subunit alpha)
- F7C0Z6
- OPTN (optineurin)
- ATG4A
- OGT (O-linked N-acetylglucosamine (GlcNAc) transferase)
- ATG5
- HDAC6 (histone deacetylase 6)
- SNX30 (sorting nexin family member 30)
- MAP1LC3C (microtubule associated protein 1 light chain 3 gamma)
- NIPSNAP2 (nipsnap homolog 2)
- VCP (valosin containing protein)
- GABARAPL2 (GABA type A receptor associated protein like 2)
- LOC702827 (gamma-aminobutyric acid receptor-associated protein)
- NIPSNAP1 (nipsnap homolog 1)
- NIPSNAP3B (nipsnap homolog 3B)
- ATG9A
- ULK1
- LOC716637 (putative E3 ubiquitin-protein ligase RNF144A-A)
- ATG4D
- GABARAPL1 (GABA type A receptor associated protein like 1)
- SNX7 (sorting nexin 7)
- LRBA (LPS responsive beige-like anchor protein)
- ATG7
- BNIP3 (BCL2 interacting protein 3)
- ATG13
- AMBRA1
- ARHGAP26 (Rho GTPase activating protein 26)
- ATG4B
- ATG14
- BECN1 (beclin 1)
- ATG4C
- LOC716188
- BECN2 (beclin 2)
- NIPSNAP3A (nipsnap homolog 3A)
- GABARAP (GABA type A receptor-associated protein)

GO term: autophagy of mitochondrion
The autophagic process in which mitochondria are delivered to a type of vacuole and degraded in response to changing cellular conditions.
Identifier: GO:0000422
Parent terms: is a autophagy
Child terms with annotated genes: mitophagy (51); mitophagy by internal vacuole formation (1)
